# myofibrillar myopathy 4

Organism: Xenopus tropicalis
Source: Alliance of Genome Resources disease annotations
Evidence codes: IEA electronic annotation

A myofibrillar myopathy that has material basis in heterozygous mutation in the ZASP gene on chromosome 10.

Associated genes (2):
- pdlim5 (PDZ and LIM domain 5): implicated via orthology, IEA based on Zasp52 (Dme)
- ldb3 (LIM domain binding 3): implicated via orthology, IEA based on LDB3 (Hsa), Zasp52 (Dme)

Identifier: DOID:0080095
Synonyms: MARKESBERY-GRIGGS DISTAL MYOPATHY; MFM4; zaspopathy
Parent terms: is a autosomal dominant disease; is a myofibrillar myopathy
